Gene set: TIP-TOE GAIT
Species: Homo sapiens
Database: Enrichr library ClinVar 2025
Set type: genes associated with a disease
Resource: https://www.ncbi.nlm.nih.gov/clinvar/

Genes (24):
ALS2, ATM, CHRNE, CLCN1, COL6A3, CREBBP, DHTKD1, GDAP1, IQSEC2, KCNC3, KMT2C, MED12, MFN2, MORC2, NAGLU, POLGARF, PRX, PYGM, SBF2, SCO2, SH3TC2, SPAST, TTR, ZFYVE26
